Organism: Homo sapiens
Source: Harmonizome dataset GEO Signatures of Differentially Expressed Genes for Diseases
Set type: disease perturbation
Association: gene-disease associations by differential expression of gene following disease perturbation
Measurement: gene expression by microarray

Increased expression (300):
CRLF3 ACTB RAB31 ADIPOR1 TRIM38 SETD1B ACTG1 NXF1 CTNNA1 WAC WDR1 RABEP1 PLCG2 HDAC3 ASCC2 MAP4K4 FAM53B CLEC7A EWSR1 ZFAND3 YWHAB ELL MSL3 EPAS1 SUSD6
WASHC2A IL4R RFK KRT16 CHD8 BRD2 CNN2 MPZL1 TMEM50A ADAR KRT6B TMSB10 P4HB LARP4B APLP2 MAP3K11 ACTR2 TMED9 SLC4A1AP DSTN NDRG1 PCBP1 NMI DIO2 PFKP
CNOT1 CD47 NCK2 PLPPR2 KLF6 TMEM248 MACROH2A1 TRAF3 GINS3 PAF1 FABP5 ANP32B KDELR2 EP400 KATNA1 SRRM1 PABPC1 ANXA1 BTG1 ARPC2 HIPK2 PABPN1 FBXW2 RPS6KA2 SPHK1
TUBA1B ARHGEF18 TPM4 ADAM28 SOS1 GRN FGD1 SHC1 LDHA S100A2 PPIC STAU1 BDKRB2 CLASP1 PSMD1 SERTAD3 SBNO2 EDEM1 INTS6 MARCKS DYNC1H1 NCOA6 GRIP1 ASXL2 MACF1
SEL1L GPR27 PIK3IP1 TRANK1 SLC25A28 ANAPC15 NHERF1 RNMT CDC14B FOXK2 SUPT6H PPIA LRRFIP1 UBE2J1 CYTH1 SNF8 CAP1 NPM1 NAT1 ZNF281 CFLAR AARS1 FEZ2 BCL3 CYRIA
RAE1 RPS6KA4 TUBA3C SMAD2 KLK13 PNP NME2 SMARCC1 SPRR1A MMP14 PI4K2A ABCC1 NOSIP ENAH GARS1 GOLGA3 SMARCA4 DCTD FAM193A DDX19A LSM12 RHBDF2 XPO6 MARK3 NOL12
MTF1 LAPTM4A KHDRBS1 TPBG CYB5R4 CALM1 TUBA1C RPL22L1 SET HNRNPU ANKS1A GTF2F1 FHOD1 QSOX1 NANS RHOA RBMS1 PLEKHM2 PAK2 MACO1 DR1 TRABD PRDM2 ENO1 PPIB
CSPG4P1Y PAXIP1 SLC16A6 YWHAH GTF3C2 MYH9 SP110 FICD AGER PSMD14 TBP CORO1C CD6 PMM2 PELI1 ARPC1A ADCY3 TPI1 TRAK1 ATP6V1B2 SPRR1B DEFB4A CD24 NOL9 SH3BGRL3
APOBEC3G IQSEC1 GSE1 CKLF MALL FUT6 RNF19B SEMA4D ITGA2 UBAP2L ERCC6L SMTN DOLK PREB AKAP11 SEC16A GAPDH SEZ6L2 PIP4K2B ARHGEF1 MYO1B PRPSAP2 BTNL3 EIF5B FERMT1
CTSC RGS20 SLC1A5 TRIP12 FGFBP1 DDX54 RNASEH1 PI3 RNF126 USP47 HIF1A TRPM6 DUSP12 LUC7L PYCR1 FOSL2 TUBB6 CABP5 FSCN1 SQLE RIOX1 CARHSP1 MTA1 SRRD DAZAP1
BZW1 PRCP SERPINB1 ZBTB17 HEXB PPP4R1 SRRT NPC2 PPP1R15A SLC39A11 PITPNB GPR137 PSTPIP1 IVL SOX4 DRG2 KLHDC3 NR1D1 MCC TRIP11 MLLT1 TCF3 CPT1A PSAP CENPT
MRPL17 ARF1 LIMA1 ATIC SERINC3 CD2BP2 EIF3A LMTK1 KCNB1 YTHDC1 ETV6 MYO1E PWP1 AAK1 CAMSAP2 PCGF3 PIP5K1A IGKV1D-8 CFL1 KRT17 OAS3 DOC2B PSME3 PSMC5 KMT5B

Decreased expression (300):
HSD17B8, OSBPL11, PSMG2, EXOSC5, C6orf120, MDH2, PPP2R5D, IGBP1, LINC00667, CCDC90B, BCL2L13, NDUFA6, COX7CP1, BCS1L, KLHDC2, ADO, GCHFR, ZNF7, RABL3, TSFM, EIF3H, SEC22B, MRPL40, ACYP2, TXN2,
SH3YL1, KYAT1, TERF2IP, VPS41, MRPS27, RPSAP20, MTCH1, ABHD10, UNC50, TCEAL1, COXFA4, DRG1, ZNF26, ATP5F1A, PIK3C3, ATP5MC1, GAL3ST4, PSMD9, HADHA, GNPTAB, PPP2R3C, POLR2C, SCAMP3, VPS52, RMND5B,
SCARB2, NKAPD1, PUM2, NBAS, ELL3, COG2, TXNL1, UNC119B, RPS5, ADAMTS9, RTRAF, CHMP3, VPS35, JTB, FN3KRP, DDX46, APTX, RMND1, ERLIN1, APOM, TIMM9, EIF4A2, PYROXD1, MMUT, PARK7,
EIF3L, PUF60, NFS1, RBMX2, ST13, TOR1A, MRPL24, UBE3A, COG5, LGTN, DHX40, ZNF589, HSD17B4, MUL1, TENT4A, SYNGR1, POLR1C, SYN2, PHKB, SIRT2, COX7A2P2, OXSM, KHDC4, PEX12, SARS2,
AUP1, MRPL46, CD80, CRYM, HAGH, DDB1, GPAA1, FIG4, ATP5F1C, PFDN1, RSL1D1, CUTA, MGST3, THAP9-AS1, SNU13, SUPT7L, ESD, POGK, OTUD4, MIPEP, ZNF154, ALDH3A2, CIAO2B, AGPAT2, ENTREP1,
PCMT1, UXS1, RASSF3, LXN, MRPS22, GET1, TSPYL1, EIF3M, POLI, ACVR2A, TBPL1, TRIM13, MLH1, ZNF266, SCP2, OLA1, ETFB, HEMK1, MZT2B, RAB3IL1, MRPS10, ATP6V1C2, TRMT61B, MSRA, BCKDHA,
SETD3, UBE2L3, BTAF1, GNA11, PHB2, KCTD20, EIF3G, COX7C, FIS1, COX5B, VPS37C, RBMX, DEXI, RFXANK, RHOT1, PJA1, PCM1, PMS1, HOXB5, EXOC1, PAOX, SRGAP3, TTC17, UTP20, RSAD1,
RNF40, RPS25, CDC16, CUL2, GGCX, GALT, NDUFB11, ARL4A, SELENOW, CUTC, MRPS30, CD1A, MTMR11, BLCAP, NCKIPSD, MYG1, SCYL3, GATA3, IFT46, RNASEH2B, CHCHD2, DMAC2L, RPIA, TAF1D, ATXN10,
AMPH, ST7, GLRX2, GNG5, DCAF15, COX5A, ZNF271P, GTF2H5, BAD, NUBPL, FXYD6, TRAPPC4, LCORL, SFI1, UBE2D4, LAMP2, DCUN1D4, PUS3, TAX1BP1, LRBA, THUMPD2, CLK4, CDC14A, HSD17B10, EFNA4,
SKIC8, ZBTB11, PHB1, EFHC1, LONRF3, MRPL23, NECAP2, ABHD6, RPS27L, CCDC25, ATP6V1E1, USP9X, UQCRQ, PIGP, TMEM80, EMP2, OGFOD3, TIMM10, FARS2, OPHN1, COX8A, TIMM17B, NDUFS4, EFNA1, ARMC8,
HOXD13, ASAH1, RPL31, AP5M1, SRBD1, FAHD2A, DCTN3, POLR2J, LRP4, POMGNT1, STK25, TRIT1, CTDSP2, RPL26, LPAR3, BTG2, GGNBP2, DIABLO, DENND4C, AHCYL2, EXTL2, FCHO2, GNB3, TTC23, SERF2,
CUEDC2, SLC25A44, CA11, GOLGA7, NHP2, SMPD1, TMEM160, SLC35A1, ZNF10, ADI1, CTPS2, OR7A5, ARL2, METTL1, DMTF1, CAMTA2, PPIE, UGP2, BTBD3, MLANA, SEPHS1, TRIAP1, SEPHS2, IFNAR1, CZIB

Gene set: Actinic keratosis_Skin tissue_GSE2503
Study: GSE2503
Link: http://www.ncbi.nlm.nih.gov/geo/query/acc.cgi?acc=GSE2503
